Organism: Homo sapiens
Source: miEAA, NPInter mature

microRNAs (1):
hsa-miR-106a-3p

microRNA set: RP11-594N15.3
